Disease: Hirschsprung Disease, Cardiac Defects, and Autonomic Dysfunction
Species: Homo sapiens
Database: Rat Genome Database disease ontology annotations
Identifier: DOID:9001782
Synonyms: HCAD
Parent terms: is a Hirschsprung's disease; is a autonomic nervous system disease; is a congenital heart disease
Evidence codes: EXP inferred from experiment; IAGP association of genotype and phenotype

Genes annotated directly (1):
- ECE1 (endothelin converting enzyme 1): EXP from CTD; IAGP from ClinVar; IAGP from OMIM; 1 more
